Factor: ZNF256 (zinc finger protein 256)
Species: Homo sapiens
Database: ChIP-Atlas target genes
Method: ChIP-seq peaks within 1 kb of the transcription start site, averaged over public experiments; at most 1,000 genes are listed

Genes ranked by mean peak score (1000):
NPAS4, XKR7, IQSEC3, MTRNR2L2, HTR5A, CELSR3, L1CAM, GLRA1, MTRNR2L8, RAB37, EPHA10, RANBP3, CPLX2, BARHL1, SNAP25, HES3, GDAP1L1, CHGB, SST, PTPRN, SLC12A5, MAPK8IP2, CHRNB2, NPPB, CHRM4,
DNAJC6, ANK1, NTSR2, SCGN, SLC7A6OS, PRMT7, HPCA, EVI5, SCRT1, SVOP, KCNK12, GRM1, GTF3C3, TMEM181, KDM3A, VGF, LEMD3, LHFPL5, SRRM3, CDIP1, PCNA, CCDC92B, ZFYVE27, HEMK2, MMP24,
KLF11, USP14, HS3ST2, VWC2L, PRKDC, PDE1C, MCM4, RFC1, PIK3R3, IKZF3, CYB5R4, SPOP, HMGA1, STMN3, NRSN1, SLC39A3, GCFC2, SLBP, OGDHL, ODC1, HDAC2, UNC80, AP3B2, RNF130, KATNA1,
TPH2, CRH, AATF, H4C11, CDK5RAP1, STX16, CENPA, TRIM44, PGBD5, SEZ6, MFF, E2F3, CPNE4, H4C12, RBM28, WDR36, OPRM1, CDC14B, UTP11, PMVK, FANCL, H4C3, DTD2, RPL31, NOC3L,
ANKRD36C, SEZ6L2, ASPHD1, DHDDS, CDCA7, PET117, KAT14, NUF2, SCAMP5, CHGA, PTPRS, ZNF473, VRK3, TINF2, SLC25A21, NME1-NME2, NME1, MED23, NPDC1, RMND5A, HBQ1, SRP19, PTP4A2, CEP295, FUS,
SPHK1, MED31, C17orf100, SLC24A1, INTS14, VRK2, PLEKHM3, DDX1, DIABLO, LOC112694756, SCG3, H4C15, H4C14, STK25, SGTA, SCRT2, GLS2, LRP2BP, ANKRD37, E2F6, CPQ, PEX3, ADAT2, TIGD1, NDUFS3,
KBTBD4, EIF4E2, NBPF1, GTF2H2C_2, GTF2H2, HES6, TM9SF1, TMEM268, HDAC4, SNRPB, MRPL3, RSPH3, GOLGA8A, WDR74, NDUFAF5, ESF1, H4C2, UBE2Q1, CERS6, PRMT5, NXF1, LTV1, EPM2A, RPS7, RHOB,
H3C3, AIP, ZNFX1, ZBTB4, POLR2A, SLC39A4, RBM18, MRRF, TLR6, MLXIP, EFCAB13, KANSL3, ZC3H7A, PGAP2, NHLRC1, MITD1, MRPL44, CCDC88A, NUP54, NR1D1, CCDC107, NSUN5, TEX14, RAD51C, NPRL2,
CYB561D2, TTI2, DNAJC11, RIF1, PSMD3, PMS2, AIMP2, ABCA3, LCLAT1, ZCWPW1, MEPCE, SIRT4, FRA10AC1, SPAG4, PTGES3, SLC25A10, TUBGCP3, SLC44A1, GPR6, MARCHF4, DDX56, ACAD9, TMEM186, PMM2, ARL6IP1,
HNRNPC, TACO1, PDHB, MNAT1, DUS2, DDX28, MOB4, BRMS1L, TOMM34, EXOSC6, TOP3B, LDAH, ATIC, PGRMC2, CKLF-CMTM1, CKLF, CHEK1, ZNF219, RAMAC, CPPED1, THNSL1, SCAPER, TBC1D19, LRRC59, COPS7A,
RNF227, FAM133B, CDC16, GINS1, PDE4C, CC2D1A, BRME1, PTDSS1, NAGK, MTERF3, SAYSD1, CMTR2, SRSF5, ITPRID2, FAAH, TTI1, RPRD1B, RABGGTA, VPS25, TRA2B, MTIF2, CCNC, PCNX4, H2AX, EZH1,
ALKBH2, ZBTB45, SRSF2, RBM34, MFSD11, KCNB1, HEATR5A, RPL5, LUC7L, H4C4, TMEM242, SF3B6, FAM228B, SNRPB2, GEMIN2, NRL, FAM227B, DTWD1, CRLS1, IRF9, AP3S2, ESYT3, NEURL2, GDAP1, EIF2D,
CTSA, SLC35A3, VPS29, RBM45, RAD9B, ARSG, WTAP, TRMO, SOD2, RTEL1, NOL7, NGEF, LONP2, LATS1, GADD45A, DCP1A, IFT38, ABCC11, HECTD1, USPL1, SH3BP2, HMGB1, GINS3, ANKAR, MTHFD1,
MARCHF11, DHRS4, IPO4, HBS1L, H1-2, FAM177A1, POLR2J3, NOP14, GRK4, DDX19B, RHEX, OLA1, INTS12, GSTCD, ESCO1, H2BC17, H2AC17, SMC3, SF3A2, RPTOR, PLEKHJ1, NET1, FMNL3, PCCB, CWC25,
MIS18BP1, POLR2C, PIGF, MTHFD2, H3-3B, CRIPT, EFHD1, THUMPD1, DNAH14, NUP62, NID1, MPHOSPH10, MCEE, IL4I1, ATF5, ZCCHC7, SCAND1, PHF20, MIA2, MBIP, AXIN2, USP37, SAR1B, CNOT9, SCFD1,
HNRNPDL, ENOPH1, CNTRL, CCDC66, C5, TMA16, RANBP2, MRPL53, CISD1, UCHL5, RO60, SRSF6, GJA10, C10orf88, TMX3, NANP, CCDC102B, ATP5F1E, CLVS1, HAPSTR1, BCL7C, RBBP5, G2E3, ZC3H6, THOC3,
POLR3E, CSTF1, CNPY3, AURKA, TRPM3, TBC1D13, MTF2, FGFBP3, WDR89, RNF187, TSEN15, TOB2, MRPS18C, JUNB, HELQ, STK4, PPP1R3C, POLDIP3, C17orf75, ANKRD36, SRSF1, SACM1L, RPL10A, MSL2, ELOVL3,
YTHDF1, SNRPD1, POLE4, ID2, ARID5B, NGDN, LRIF1, EAPP, XRN2, TRIP4, KDM8, FANCD2, TIMM21, SULT1A4, SULT1A3, NDUFC2-KCTD14, NDUFC2, FBXO15, CDPF1, LAMP1, DHRS2, TOMM5, RNASEH1, RBL1, GOSR2,
AARS2, AAR2, TPRA1, MDP1, MCM2, H3C10, RPL28, MTX2, SURF6, SPAG16, BCL7B, SEC14L1, NDUFA12, TMEM106B, NABP1, SUGP2, DHRS4L2, ARMC6, AGGF1, ZMPSTE24, IMPDH2, C7orf25, ASNSD1, ASDURF, UCKL1,
TEFM, RRP1B, MRPS31, HSF2BP, TMEM169, PECR, RRP15, PSMD6, PHOSPHO2, NFATC3, CFAP210, PNPT1, NEK3, G6PC3, CITED2, RPS6, PSMA5, MTFR1, MAT2A, ADPRS, UGDH, MLKL, ATR, AARS1, MAVS,
CDK5RAP3, CCNL1, CCDC43, CETN3, GOPC, STAT3, ATP7B, ALG11, ZSCAN12, PSME3, MRPL58, HSP90AB1, HNF4G, YIF1A, MC1R, LRP6, HINT3, H1-4, WDR35, TATDN3, REXO5, NSL1, GOT2, ERI2, ZNF337,
ZNF292, RPL37, PSMD7, PKP4, CPNE9, ARFGAP3, ZNF23, XKR9, NSG2, MSH5, LACTB2, ADK, SF3A3, PSMF1, PDS5A, CALM1, MOGAT1, MAT1A, GID8, DIDO1, ZKSCAN2, TCAIM, PNN, CNPPD1, POLR1H,
MRPL19, HSPA1B, EIF3CL, EIF3C, DCLRE1C, CLK1, TRMT61B, MESP2, ERCC4, COX18, ZFR, PFN4, PAQR4, MEIS1, KCNH6, COPS8, SGF29, PDP2, HHIPL1, CCDC85C, RPL23, NFE2L2, IMP3, APOA1, ZNF451,
ZNF184, PRORP, PPP2R3C, ETAA1, CGGBP1, C3orf38, MTRFR, ANKHD1-EIF4EBP3, ANKHD1, TASOR, ANKEF1, TRIM67, THUMPD3, RPP40, MRPL12, GTF2H2C, FARSB, TBX10, SNF8, CIMIP6, PPM1D, OSBPL8, IST1, H3C4, DDX5,
ZNF721, TOR1AIP1, PIGG, MRPL45, INSR, TXNDC9, TBC1D7-LOC100130357, TBC1D7, SEH1L, MCM6, FBXO31, DRG2, DPY19L4, COA3, CNTD1, RPS15A, KIAA1586, DSTYK, TRMT11, RAB10, H2BC18, SPG11, PALB2, MANBAL, KIZ,
EIF5B, DCTN5, ATP6V1B2, SRP54, RSL1D1, METTL2A, ZNF286A, TMEM230, POGK, NOB1, INKA2, IDH3B, DNAJC27, BUD13, BLOC1S6, ANKRD34C, ABCB6, TMEM101, SMARCD2, SLC16A3, SLC71A1, HM13, GMCL1, ERLIN2, DDX19A,
ABCC6, UGGT1, ERI1, IFT70A, RPLP1, PAGR1, WASHC4, USP4, EXD2, CYCS, ZNF644, UBR2, UBC, SSBP1, SLC45A4, RBM12, NAA20, CPNE1, COQ8A, KCTD13, DPP10, C2CD5, TMEM70, TANK, SF3B5,
RGPD2, RGPD1, P4HA1, NDUFS7, KCNH4, SKP1, PYURF, PIGY, OSGEPL1, MTMR2, HERC3, COG7, TCFL5, RPL9, PCMTD2, LIAS, FOXQ1, ASCC3, TRIM52, SNX29, RUSF1, RNF145, MRPL16, DYM, CCDC126,
ACYP2, SLTM, MORN2, DHX57, RMDN2, GORASP2, GABPB1, DNAJA2, ZNF589, TRIAP1, TMEM263, TBC1D32, SPTSSA, RPL37A, RBBP6, NUS1, LRCH3, DHX40, SCAND3, SEC23A, LUC7L3, ICAM1, DPP8, WSB1, USP30,
UNC50, NUP153, DDX18, COA5, SPRYD4, PLOD1, DDRGK1, COMMD1, CCT4, ASAH2B, RPS8, MRPL33, ALG1, RMND1, FABP1, CEBPZ, CDC73, DCPH1, S100A8, PODXL2, NOL11, NAGA, MYH7B, HMGN4, GSS,
EFTUD2, DCPS, DNAAF19, WASHC2A, RWDD1, INTS2, EBNA1BP2, CFAP57, CBFB, AEBP2, TRMT6, MSH6, MCM8, FANCI, ZNG1E, ATXN2L, SYP, L3HYPDH, JKAMP, RAE1, PSMD9, NUCLEOLIN, KIF2A, HPD, CZIB,
H3C2, CLN5, BAIAP2, ZCCHC3, THUMPD2, PIP4P1, NDUFAF1, FUCA2, DCAF11, PIGL, NHEJ1, MRPL17, CD320, ABCF1, XRRA1, VTA1, SPCS2, NMBR, BLM, NUDCD1, MRPS23, LSM5, LANCL1, ENO1, CDC5L,
WDR43, TMEM179, HLTF, EIF2B3, ATP5MC3, TOLLIP, ZNG1F, ZNG1C, AMZ2, WDR11, TMX4, SNRPE, PM20D2, FRG1, XKR4, TRIM37, NEMF, HACD3, DCAF10, CTNNB1, CEP350, ZNF628, SDR39U1, SMIM26, TSEN54,
TAB1, CASKIN2, AK2, UGP2, TOB1, ST3GAL3, GPR78, AGA, RIOK1, NCOA3, COA1, CCDC83, CAGE1, ZFPM1, POLR1B, ABT1, ZNF391, SLC30A6, ACSL3, SUPT3H, PDRG1, BAG2, RGPD8, RGPD5, NOP58,
MRPL55, DUS3L, CCDC117, CFAP418, MOCS3, FTCD, DPM1, ANAPC1, LHX3, AOX1, PSMB5, NOL10, MCM3, KLHDC4, C12orf57, TSFM, NUDT4, NME6, GDI2, ENOSF1, B3GAT3, WASHC2C, TGOLN2, MTERF1, SYNJ1,
RPS20, MRPL40, HIRA, CRBN, BMS1, ABHD12, CCT8, APMAP, PPP4R3B, BTG1, TECR, PSME4, PSMD12, NUBP1, HUS1, TSLIG3B, EPHX2, DNAJB1, TTC23L, PTEN, KLLN, CDC27, VPS52, SOWAHC, SEPTIN10,
RPS18, RAB3GAP2, MRM3, ICE2, GLOD4, COMMD9, RFC4, PSMD14, MAN1A1, GTF3C5, CPE, CCT7, TFAM, PTGR2, PCK2, JRK, COPS7B, ARL17B, ARL17A, RCBTB2, KIF15, KIAA1143, USP40, TNKS2, NUFIP2,
NR1H3, ACP2, NOAZFP, TMED5, SUPT7L, SLC4A1AP, PMS1, ORMDL1, LMCD1, CCDC18, HSPH1, GNPDA2, DELE1, SHQ1, NOLC1, NIT2, H2BC8, H2AC8, GRM2, GOLGA4, CBFA2T2, C19orf53, ZNF189, VPS16, URGCP,
UBE2D4, UBE2D3, SLC5A6, PCED1A, NMS, MRPL50, CISD2, C14orf119, ATRAID, ATP5F1B, ALDH7A1, ACIN1, SOCS7, REX1BD, MRPS35, IARS1, EEF1A1, CRNKL1, CFAP61, AHI1, ZNRF2, STX18, FANCA, DCT, AGPS,
ZNF214, PREPL, PDCD2L, NLRP14, MDC1, LTO1, CAMKMT, AKR1A1, RETSAT, MRS2, LSR, GPR158, CTXN2, TTPAL, SUPT16H, PSMA6, CCDC6, RTF2, OXSM, NGLY1, CNBP, ZC3HC1, TAOK2, DNAJC9, CTSO
